PDK2 (pyruvate dehydrogenase kinase 2)
Homo sapiens, KEA3, HIPPIE library

Content: binding partners from HIPPIE

Interacting proteins (22):
- PDK3 (pyruvate dehydrogenase kinase 3)
- PDK1 (pyruvate dehydrogenase kinase 1)
- CTTN (cortactin)
- STAT5A (signal transducer and activator of transcription 5A)
- AKT1 (AKT serine/threonine kinase 1)
- FOXD4 (forkhead box D4)
- PDHB (pyruvate dehydrogenase E1 subunit beta)
- ISOC2 (isochorismatase domain containing 2)
- PDHX (pyruvate dehydrogenase complex component X)
- HIC2 (HIC ZBTB transcriptional repressor 2)
- FECH (ferrochelatase)
- COQ8A (coenzyme Q8A)
- HTT (huntingtin)
- DLAT (dihydrolipoamide S-acetyltransferase)
- VSIG4 (V-set and immunoglobulin domain containing 4)
- SYT12 (synaptotagmin 12)
- ACAD9 (acyl-CoA dehydrogenase family member 9)
- SGK1 (serum/glucocorticoid regulated kinase 1)
- PDK2 (pyruvate dehydrogenase kinase 2)
- PDHA1 (pyruvate dehydrogenase E1 subunit alpha 1)
- PDK4 (pyruvate dehydrogenase kinase 4)
- ADCK2 (aarF domain containing kinase 2)
